# BREAST AND/OR OVARIAN CANCER

Organism: Homo sapiens
Source: Enrichr library ClinVar 2025
Set type: genes associated with a disease
Resource: https://www.ncbi.nlm.nih.gov/clinvar/

Genes (22):
- MSH6 (mutS homolog 6)
- STK11 (serine/threonine kinase 11)
- RAD51C (RAD51 paralog C)
- BRCA1 (BRCA1 DNA repair associated)
- PALB2 (partner and localizer of BRCA2)
- RAD51D (RAD51 paralog D)
- ATM (ATM serine/threonine kinase)
- BARD1 (BRCA1 associated RING domain 1)
- CHEK2 (checkpoint kinase 2)
- FBXO11 (F-box protein 11)
- PMS2 (PMS1 homolog 2, mismatch repair system component)
- ARTN (artemin)
- PTEN (phosphatase and tensin homolog)
- HOXB13 (homeobox B13)
- BRIP1 (BRCA1 interacting DNA helicase 1)
- BRCA2 (BRCA2 DNA repair associated)
- TP53 (tumor protein p53)
- RAD50 (RAD50 double strand break repair protein)
- MSH2 (mutS homolog 2)
- DCTN5 (dynactin subunit 5)
- FZR1 (fizzy and cell division cycle 20 related 1)
- MLH1 (mutL homolog 1)
